Organism: Dictyostelium discoideum
Source: Gene Ontology annotations
Aspect: cellular component
Evidence codes: IBA biological aspect of ancestor; IDA direct assay; IEA electronic annotation; ISS sequence or structural similarity

Genes annotated directly (8):
- DDB_G0282155 (hypothetical protein): part of, IEA
- DDB_G0288897 (hypothetical protein): part of, IBA
- drpp20 (RNase MRP protein subunit): part of, IEA
- drpp21 (RNase P protein subunit): part of, ISS; IBA
- drpp30 (RNase MRP protein subunit): part of, IDA PMID:17207566; IBA
- pop1 (RNase MRP protein subunit): part of, IEA; ISS; IBA
- pop4 (RNase MRP protein subunit): part of, ISS
- pop5 (RNase MRP protein subunit): part of, ISS

GO term: nucleolar ribonuclease P complex
A ribonuclease P complex located in the nucleolus of a eukaryotic cell, where it catalyzes the 5' endonucleolytic cleavage of precursor tRNAs to yield mature tRNAs. Eukaryotic nucleolar ribonuclease P complexes generally contain a single RNA molecule that is necessary but not sufficient for catalysis, and several protein molecules.
Identifier: GO:0005655
Synonyms: nucleolar RNase P complex
Parent terms: is a multimeric ribonuclease P complex; is a nuclear protein-containing complex; part of nucleolus
